Fatty Acid Beta Oxidation(Homo sapiens)
Homo sapiens, Harmonizome dataset WikiPathways Pathways 2014

Link: http://www.wikipathways.org/instance/WP143_r79783
Set type: pathway

Genes (34):
ACADL, ACADM, ACADS, ACADVL, ACAT1, ACSL1, ACSL3, ACSL4, ACSL5, ACSL6, ACSS2, CHKB, CPT1A, CPT1B, CPT2, CRAT, DECR1, DLD, ECHS1, ECI1, GCDH, GK, GK2, GPD2, HADH,
HADHA, HADHB, LIPC, LIPE, LIPF, LPL, PNPLA2, SLC25A20, TPI1
